Organism: Homo sapiens
Source: DGIdb

Targets (9):
- HTR1B (5-hydroxytryptamine receptor 1B): agonist; GuideToPharmacology
- HTR1D (5-hydroxytryptamine receptor 1D): agonist; GuideToPharmacology
- HTR1E (5-hydroxytryptamine receptor 1E): agonist; GuideToPharmacology
- HTR1F (5-hydroxytryptamine receptor 1F): agonist; GuideToPharmacology
- HTR2A (5-hydroxytryptamine receptor 2A): agonist; GuideToPharmacology
- HTR2C (5-hydroxytryptamine receptor 2C): agonist; GuideToPharmacology
- HTR4 (5-hydroxytryptamine receptor 4): agonist; GuideToPharmacology
- HTR6 (5-hydroxytryptamine receptor 6): agonist; GuideToPharmacology
- HTR7 (5-hydroxytryptamine receptor 7): agonist; GuideToPharmacology

Compound: 5-MEOT
